Organism: Homo sapiens
Source: Enrichr library Rummagene signatures
Set type: gene sets mined from supplementary tables of open-access papers
Resource: https://rummagene.com/

Labelled up (48):
- GNB2 (G protein subunit beta 2)
- PCDH12 (protocadherin 12)
- TCF19 (transcription factor 19)
- TCF3 (transcription factor 3)
- SPECC1 (sperm antigen with calponin homology and coiled-coil domains 1)
- TNFAIP3 (TNF alpha induced protein 3)
- PRSS3 (serine protease 3)
- TYROBP (transmembrane immune signaling adaptor TYROBP)
- MME (membrane metalloendopeptidase)
- PFKFB2 (6-phosphofructo-2-kinase/fructose-2,6-biphosphatase 2)
- HERPUD1 (homocysteine inducible ER protein with ubiquitin like domain 1)
- MZB1 (marginal zone B and B1 cell specific protein)
- PRSS1 (serine protease 1)
- CD3E (CD3 epsilon subunit of T-cell receptor complex)
- ARHGAP27 (Rho GTPase activating protein 27)
- PPP1R18 (protein phosphatase 1 regulatory subunit 18)
- PACSIN1 (protein kinase C and casein kinase substrate in neurons 1)
- HCST (hematopoietic cell signal transducer)
- DUSP10 (dual specificity phosphatase 10)
- TET1 (tet methylcytosine dioxygenase 1)
- NUFIP2 (nuclear FMR1 interacting protein 2)
- UHRF1 (ubiquitin like with PHD and ring finger domains 1)
- LDLRAD4 (low density lipoprotein receptor class A domain containing 4)
- PRSS3P2 (PRSS3 pseudogene 2)
- BAHCC1 (BAH domain and coiled-coil containing 1)
- PRKCB (protein kinase C beta)
- ADGRG5 (adhesion G protein-coupled receptor G5)
- DVL2 (dishevelled segment polarity protein 2)
- SATB1 (SATB homeobox 1)
- PRSS2 (serine protease 2)
- IRF8 (interferon regulatory factor 8)
- GNG2 (G protein subunit gamma 2)
- CLNK (cytokine dependent hematopoietic cell linker)
- NOTCH3 (notch receptor 3)
- SLC30A1 (solute carrier family 30 member 1)
- SYK (spleen associated tyrosine kinase)
- CANX (calnexin)
- GRB2 (growth factor receptor bound protein 2)
- POLE2 (DNA polymerase epsilon 2, accessory subunit)
- ACY3 (aminoacylase 3)
- SPAG5 (sperm associated antigen 5)
- BAK1 (BCL2 antagonist/killer 1)
- TEX261 (testis expressed 261)
- SMYD2 (SET and MYND domain containing 2)
- SSH2 (slingshot protein phosphatase 2)
- DOCK1 (dedicator of cytokinesis 1)
- SPNS3 (SPNS lysolipid transporter 3, sphingosine-1-phosphate (putative))
- LSP1 (lymphocyte specific protein 1)

Gene list: PMC5884424-NIHMS74384-supplement-Supplementary Table 7.Xlsx-Deg LMPP Vs MPP up-Unnamed 0
Study: PMC5884424
